Compound: PD082927
Species: Homo sapiens
Database: Probes & Drugs

Targets (4):
- KDR (kinase insert domain receptor): biochemical pActivity 6.62
- FLT3 (fms related receptor tyrosine kinase 3): biochemical pActivity 8.0
- AURKA (aurora kinase A): biochemical pActivity 6.77
- FLT1 (fms related receptor tyrosine kinase 1): biochemical pActivity 6.54
